Organism: Homo sapiens
Source: Harmonizome dataset GO Biological Process Annotations 2023
Set type: biological process
Association: gene-biological process associations from curated gene annotations
Measurement: association by literature curation

Genes (7):
- OIP5 (Opa interacting protein 5)
- MIS18A (MIS18 kinetochore protein A)
- NASP (nuclear autoantigenic sperm protein)
- HJURP (Holliday junction recognition protein)
- CENPW (centromere protein W)
- CENPA (centromere protein A)
- CENPI (centromere protein I)

Gene set: chromatin remodeling at centromere
Dynamic structural changes in centromeric DNA. (Gene Ontology, GO_0031055)
Link: http://amigo.geneontology.org/amigo/term/GO_0031055
